Organism: Homo sapiens
Source: Enrichr library Rummagene signatures
Set type: gene sets mined from supplementary tables of open-access papers
Resource: https://rummagene.com/

Labelled up (32):
ARID3B ATF3 BASP1 BCL3 BCL6 BCOR BHLHE40 CAVIN1 ELL2 ETV6 FOSL1 FOSL2 FOXP3 FOXP4 IKZF3 IKZF4 JUN JUNB KLF10 KLF7 LMCD1 MAFF PCGF2 PLAGL1 RBPJ
RORA RUNX1 SKIL SMAD7 TBX21 TLE2 VDR

Gene list: PMC5842026-mmc3.xlsx-TFs Overlap iTreg Th17-32 Th17 Up And iTreg Up
Study: PMC5842026
